Parasomnia
Homo sapiens, Enrichr library PheWeb 2019

Set type: genes mapped to variants associated with a trait
Resource: http://pheweb.sph.umich.edu/

Genes (15):
SALL3, RAPGEF5, MAGI1, ZNF439, PANX3, PMP22, ZDHHC21, TFCP2L1, MCPH1, MAPKAP1, ABCA3, SLITRK6, PREX2, IGSF22, IGHV3-53
